# TBR1 (T-box brain transcription factor 1)

Organism: Homo sapiens
Source: TFLink, small- and large-scale evidence

Targets (1):
- RELN (reelin)
